Organism: Canis lupus familiaris
Source: Gene Ontology annotations
Aspect: molecular function
Further genes annotated only to more specific terms: 618
Evidence codes: IBA biological aspect of ancestor; IEA electronic annotation; ISS sequence or structural similarity

Genes annotated directly (1):
- PAX8 (paired box 8): enables, ISS

Genes annotated directly: enables, IEA (499):
A0A8I3NRA7, A0A8I3P0X2, A0A8I3P1G5, A0A8I3P559, A0A8I3P7F0, A0A8I3P7J3, A0A8I3PAQ7, A0A8I3PFQ2, A0A8I3PRV9, A0A8I3PS08, A0A8I3PXD3, A0A8I3S2G7, A0A8I3S5F4, AHR, ALX1, ALX4, ARNT, ARNT2, ASCL1, ASCL2, ATF1, ATF2, ATF3, ATF4, ATF5,
ATF6, ATF6B, ATOH1, ATOH7, BACH1, BACH2, BARX2, BATF, BATF2, BATF3, BHLHE22, BHLHE23, BMAL1, BMAL2, CARF, CEBPB, CEBPE, CEBPG, CLOCK, CRAMP1, CREB1, CREB3, CREB3L1, CREB3L2, CREB3L3,
CREB3L4, CREB5, CREBL2, CREBRF, CREM, CSRNP1, CSRNP2, CSRNP3, DACH1, DBP, DDIT3, DMBX1, DMTF1, E2F1, E2F2, E2F3, E2F4, E2F5, E2F6, E2F7, E2F8, EBF1, EBF2, EBF3, EBF4,
EGR1, EGR3, EHF, ELF1, ELF2, ELF3, ELF4, ELF5, ELK1, ELK3, ELK4, EOMES, EPAS1, ERF, ERFL, ERG, ESR1, ESR2, ESRRB, ESRRG, ETS1, ETS2, ETV1, ETV2, ETV3,
ETV3L, ETV4, ETV5, ETV6, ETV7, FEV, FLI1, FOS, FOSB, FOSL1, FOSL2, FOXA1, FOXA2, FOXA3, FOXB1, FOXB2, FOXC1, FOXC2, FOXD1, FOXD2, FOXD3, FOXE1, FOXE3, FOXF1, FOXF2,
FOXG1, FOXI1, FOXI2, FOXI3, FOXJ1, FOXJ2, FOXJ3, FOXK1, FOXK2, FOXL1, FOXL3, FOXN1, FOXN4, FOXO1, FOXO3, FOXO4, FOXO6, FOXP1, FOXP2, FOXP3, FOXP4, FOXR1, FOXR2, FOXS1, GABPA,
GATA1, GATA2, GATA3, GATA5, GATA6, GCM1, GLI2, GLI3, GMEB1, GRHL1, GRHL2, GRHL3, GSC2, GSX1, GSX2, GTF2I, HELT, HES6, HEY1, HEY2, HEYL, HIC1, HIF1A, HIF3A, HINFP,
HLF, HNF1A, HNF1B, HNF4A, HNF4G, HOXA1, HOXA13, HOXA2, HOXA3, HOXA4, HOXA5, HOXA6, HOXA7, HOXB1, HOXB2, HOXB3, HOXB4, HOXB5, HOXB6, HOXB7, HOXB8, HOXC13, HOXC4, HOXC5, HOXC6,
HOXC8, HOXD1, HOXD10, HOXD13, HOXD3, HOXD4, HSF1, IKZF1, INSM2, IRF1, IRF2, IRF3, IRF4, IRF5, IRF6, IRF8, JDP2, JUN, JUNB, JUND, KLF11, KLF15, KLF2, KLF7, LBX1,
LEF1, LHX1, LMX1B, LOC100682968, LOC102152102, LOC111094819, LOC119868754, LOC119875988, LOC479185, LOC481709, LOC484365, LOC484540, LOC607038, LOC607149, LOC609817, MAF, MAFA, MAFB, MAFF, MAFG, MAFK, MAX, MEF2A, MEOX1, MEOX2,
MESP1, MESP2, MGA, MITF, MNT, MSGN1, MTF1, MYC, MYCL, MYCN, MYOD1, MYOG, MYRF, NEUROD1, NEUROD2, NEUROD4, NEUROD6, NEUROG1, NEUROG2, NEUROG3, NFAT5, NFATC1, NFATC2, NFATC3, NFATC4,
NFE2, NFE2L1, NFE2L2, NFE2L3, NFIA, NFIB, NFIC, NFILZ, NFIX, NFKB2, NFX1, NFXL1, NFYA, NKX2-1, NKX2-4, NKX2-6, NKX2-8, NKX3-1, NKX6-2, NOBOX, NPAS2, NR1D1, NR1D2, NR1H2, NR1H3,
NR1H4, NR1I2, NR1I3, NR2C1, NR2C2, NR2E1, NR2E3, NR2F1, NR2F2, NR2F6, NR3C1, NR3C2, NR4A1, NR4A2, NR4A3, NR5A1, NR5A2, NR6A1, NRF1, NRL, OLIG1, OLIG2, ONECUT1, ONECUT2, ONECUT3,
OTX1, OTX2, PAX4, PAX5, PAX7, PBX1, PBX2, PBX3, PBX4, PDX1, PGR, PITX1, PITX2, PITX3, PLAG1, PLAGL1, PLAGL2, POU1F1, POU2F1, POU2F2, POU2F3, POU3F1, POU3F2, POU3F3, POU3F4,
POU4F1, POU4F2, POU4F3, POU5F1, POU6F1, POU6F2, PPARD, PURA, RARA, RARB, RARG, RBPJ, RBPJL, REL, RELA, RELB, RFX1, RFX2, RFX3, RFX4, RFX5, RFX6, RFX7, RFX8, RORA,
RORB, RORC, RREB1, RUNX1, RUNX2, RUNX3, RXRA, RXRB, RXRG, SATB1, SATB2, SIM1, SIM2, SIX2, SIX4, SNAI3, SOHLH1, SOHLH2, SOX10, SOX11, SOX17, SOX18, SOX21, SOX30, SOX4,
SOX7, SOX8, SP1, SPDEF, SPI1, SPIB, SPIC, SPZ1, SRF, SRY, STAT1, STAT2, STAT3, STAT4, STAT5A, STAT5B, STAT6, TBR1, TBX1, TBX10, TBX15, TBX18, TBX19, TBX2, TBX20,
TBX21, TBX3, TBX4, TBX5, TBX6, TBXT, TCF12, TCF4, TCF7L2, TCFL5, TEAD1, TEAD2, TEAD3, TEAD4, TEF, TFAP2A, TFAP2C, TFAP2D, TFAP2E, TFCP2, TFCP2L1, TFCP2L6, TFE3, TFEB, THAP1,
THAP10, THRA, THRB, TLX1, TLX2, TLX3, TP53, TP63, TP73, TRPS1, TWIST1, UBP1, USF1, USF2, VAX1, XBP1, YY1, ZBTB14, ZBTB17, ZBTB7A, ZBTB7B, ZEB1, ZGPAT, ZHX1, ZHX3,
ZKSCAN1, ZKSCAN4, ZNF12, ZNF133, ZNF146, ZNF169, ZNF174, ZNF182, ZNF202, ZNF219, ZNF22, ZNF229, ZNF23, ZNF24, ZNF260, ZNF281, ZNF296, ZNF341, ZNF404, ZNF605, ZNF628, ZNF70, ZNF81, ZSCAN10

Genes annotated directly: enables, IBA; IEA (30):
- A0A8I3NZU7
- BCL11A
- BCL11B
- CDX1 (caudal type homeobox 1)
- CDX2 (caudal type homeobox 2)
- CDX4 (caudal type homeobox 4)
- CTCF (CCCTC-binding factor)
- GTF2IRD1 (GTF2I repeat domain containing 1)
- HOXA9 (homeobox A9)
- HOXB9 (homeobox B9)
- HOXD9 (homeobox D9)
- IKZF2 (IKAROS family zinc finger 2)
- IKZF3 (IKAROS family zinc finger 3)
- IKZF4 (IKAROS family zinc finger 4)
- IKZF5 (IKAROS family zinc finger 5)
- LOC106558942 (zinc finger protein 773-like)
- LOC481675 (zinc finger protein OZF)
- PRDM1 (PR/SET domain 1)
- PRDM10 (PR/SET domain 10)
- SLC2A4RG (SLC2A4 regulator)
- ZFP2 (ZFP2 zinc finger protein)
- ZFP64 (ZFP64 zinc finger protein)
- ZNF148 (zinc finger protein 148)
- ZNF285 (zinc finger protein 285)
- ZNF354A (zinc finger protein 354A)
- ZNF367 (zinc finger protein 367)
- ZNF395 (zinc finger protein 395)
- ZNF565 (zinc finger protein 565)
- ZNF639 (zinc finger protein 639)
- ZNF704 (zinc finger protein 704)

Genes annotated directly: enables, IBA (49):
- ZNF829 (zinc finger protein 829)
- ZNF16 (zinc finger protein 16)
- LOC102152670 (zinc finger protein 665)
- ZNF366 (zinc finger protein 366)
- A0A8I3PF32
- ZNF783 (zinc finger protein 783)
- ZNF697 (zinc finger protein 697)
- ZFP69B (ZFP69 zinc finger protein B)
- FEZF2 (FEZ family zinc finger 2)
- ZNF740 (zinc finger protein 740)
- ZNF667 (zinc finger protein 667)
- ZFP92 (ZFP92 zinc finger protein)
- MNX1 (motor neuron and pancreas homeobox 1)
- A0A8I3RPQ2
- ZNF383 (zinc finger protein 383)
- A0A8I3MIW6
- ZUP1 (zinc finger containing ubiquitin peptidase 1)
- LOC484341 (zinc finger protein 268-like)
- ZNF879 (zinc finger protein 879)
- ZNF785 (zinc finger protein 785)
- ZNF518A (zinc finger protein 518A)
- REPIN1 (replication initiator 1)
- ZBED3 (zinc finger BED-type containing 3)
- ZFP62 (ZFP62 zinc finger protein)
- A0A8I3MD81
- ZNF865 (zinc finger protein 865)
- LOC100686099 (zinc finger protein 84)
- GPBP1 (GC-rich promoter binding protein 1)
- ZNF581 (zinc finger protein 581)
- ZNF846 (zinc finger protein 846)
- ZNF652 (zinc finger protein 652)
- ZNF513 (zinc finger protein 513)
- ZNF827 (zinc finger protein 827)
- ZNF382 (zinc finger protein 382)
- GZF1 (GDNF inducible zinc finger protein 1)
- LOC119870868 (zinc finger protein 324A-like)
- ZNF142 (zinc finger protein 142)
- PKNOX1 (PBX/knotted 1 homeobox 1)
- GPBP1L1 (GC-rich promoter binding protein 1 like 1)
- ZNF550 (zinc finger protein 550)
- ZNF282 (zinc finger protein 282)
- POGZ (pogo transposable element derived with ZNF domain)
- ZNF567 (zinc finger protein 567)
- GFI1 (growth factor independent 1 transcriptional repressor)
- ZFP28 (ZFP28 zinc finger protein)
- PKNOX2 (PBX/knotted 1 homeobox 2)
- ZNF407 (zinc finger protein 407)
- CTCFL (CCCTC-binding factor like)
- A0A8I3MGZ1

Genes annotated directly: enables, IEA; ISS (7):
- AR (androgen receptor)
- CRX (cone-rod homeobox)
- ESRRA (estrogen related receptor alpha)
- NFKB1 (nuclear factor kappa B subunit 1)
- PPARA (peroxisome proliferator activated receptor alpha)
- PPARG (peroxisome proliferator activated receptor gamma)
- TFAP2B

Genes annotated directly: enables, IEA; IBA (10):
- A0A8I3NLH6
- ATOH8
- FOXM1 (forkhead box M1)
- FOXN2 (forkhead box N2)
- FOXN3 (forkhead box N3)
- HSF2
- HSF4
- HSF5
- LOC119878088
- MYRFL (myelin regulatory factor like)

Genes annotated directly: contributes to, IEA | enables, IEA (4):
GATA4, VDR, SMAD4, FOXH1

GO term: DNA-binding transcription factor activity
A transcription regulator activity that modulates transcription of gene sets via selective and non-covalent binding to a specific double-stranded genomic DNA sequence (sometimes referred to as a motif) within a cis-regulatory region. Regulatory regions include promoters (proximal and distal) and enhancers. Genes are transcriptional units, and include bacterial operons.
Identifier: GO:0003700
Synonyms: DNA binding transcription factor activity; gene-specific transcription factor activity; sequence-specific DNA binding transcription factor activity
Parent terms: is a transcription regulator activity
Child terms with annotated genes: DNA-binding transcription factor activity, RNA polymerase II-specific (1138); DNA-binding transcription activator activity (354); DNA-binding transcription repressor activity (230); ligand-modulated transcription factor activity (58)
